# Adult Pilocytic Astrocytoma

Organism: Homo sapiens
Source: DisGeNET, all sources
Class: Neoplastic Process

Score 0.1 to 0.3 (2):
- BRAF (B-Raf proto-oncogene, serine/threonine kinase)
- KIAA1549 (KIAA1549)

Score below 0.1, mostly text-mined (90):
CDKN2A, IDH1, TP53, EPHB2, MAPK1, RAF1, VEGFA, ATRX, FGFR1, NF1, PTEN, H3P10, AKT1, ERBB3, GTF2I, IDH2, KRAS, CD99, MKI67, PIK3CA, PIK3CB, PIK3CD, PIK3CG, MAP2K7, FAM131B,
OLIG2, ZHX2, MIB1, ADM, PARP1, APOD, COL1A1, COL2A1, CRK, MAPK14, DCX, EGFR, ERBB2, ERBB4, ETV1, ETV5, FABP7, FGFR3, FLT1, FN1, GFAP, HIF1A, HRAS, HES1, KDR,
KIT, MATN2, NTRK2, PBX3, ABCB1, MAPK8, PTPN11, PTPRZ1, RNASE3, S100A1, S100B, SOX2, SOX10, SST, ZEB1, NKX2-1, TTF1, TXN, AIMP2, GRAP2, GIT2, RAMP2, RAMP3, AHSA1, IGF2BP3,
ALDH1L1, CIT, PNKP, HEY2, RNF19A, POLDIP2, SGSM3, HIPK2, SAGE1, COL18A1, DCLK3, AZIN2, ASPRV1, DACT2, GADL1

UMLS: C0280781
